pigment cell development
Canis lupus familiaris, Gene Ontology annotations

The process whose specific outcome is the progression of a pigment cell over time, from its formation to the mature structure. Cell development does not include the steps involved in committing a cell to a pigment cell fate.

Identifier: GO:0070285
Parent terms: is a cell development; part of pigment cell differentiation
Aspect: biological process
Evidence codes: IEA electronic annotation

Genes annotated directly (2):
- ADAMTS20 (ADAM metallopeptidase with thrombospondin type 1 motif 20): involved in, IEA
- ADAMTS9 (ADAM metallopeptidase with thrombospondin type 1 motif 9): involved in, IEA
